Organism: Mus musculus
Source: Gene Ontology annotations
Aspect: molecular function
Evidence codes: EXP inferred from experiment; IBA biological aspect of ancestor; IDA direct assay; IEA electronic annotation; IMP mutant phenotype; ISO sequence orthology; ISS sequence or structural similarity

Genes annotated directly (14):
- Cln5 (ceroid-lipofuscinosis, neuronal 5): enables, EXP PMID:35427157; IEA; ISO
- Desi1 (desumoylating isopeptidase 1): enables, IEA; ISS; ISO
- Ppt1 (palmitoyl-protein thioesterase 1): enables, IMP PMID:11717424; IDA (occurs in CNS neuron (sensu Vertebrata); occurs in cerebral cortex) PMID:12483688; IDA (occurs in CNS neuron (sensu Vertebrata); occurs in hippocampus) PMID:12483688; IDA (occurs in neuron; occurs in neural retina) PMID:12483688; 5 more
- Cpt1c (carnitine palmitoyltransferase 1c): enables, IDA PMID:30135643; IEA; ISS; ISO
- Abhd17c (abhydrolase domain containing 17C): enables, IDA PMID:27307232; IEA; IBA; ISO
- Abhd12 (abhydrolase domain containing 12): enables, IDA PMID:27307232
- Lypla1 (lysophospholipase 1): enables, IDA PMID:27307232; IDA PMID:32233916; IEA; ISS; 2 more
- Abhd17b (abhydrolase domain containing 17B): enables, IMP (has input UniProtKB:P31016) PMID:27307232; IMP (has input UniProtKB:Q63560) PMID:28521134; IEA; IBA; 1 more
- Abhd13 (abhydrolase domain containing 13): enables, IDA PMID:27307232; IBA
- Lypla2 (lysophospholipase 2): enables, IDA PMID:27307232; IDA (has input Gsdmd) PMID:38538834; IEA; IBA; 1 more
- Lyplal1 (lysophospholipase-like 1): enables, IEA; ISS; IBA; ISO
- Desi2 (desumoylating isopeptidase 2): enables, IEA; ISS; ISO
- Abhd10 (abhydrolase domain containing 10): enables, IDA PMID:31740833; IEA; IBA; ISO
- Abhd17a (abhydrolase domain containing 17A): enables, IMP (has input Stx11; part of negative regulation of vesicle fusion) PMID:38198890; IEA; IBA; ISO

GO term: palmitoyl-(protein) hydrolase activity
Catalysis of the reaction: palmitoyl-protein + H2O = palmitate + protein.
Identifier: GO:0008474
Synonyms: palmitoyl-protein hydrolase activity; palmitoyl-protein thioesterase activity; palmitoyl-protein thiolesterase activity
Parent terms: is a thiolester hydrolase activity; is a palmitoyl hydrolase activity; is a catalytic activity, acting on a protein
